# Pyogenic arthritis pyoderma gangrenosum and acne

Organism: Homo sapiens
Source: Enrichr library Rare Diseases AutoRIF Gene Lists
Set type: genes associated with a disease
Resource: https://amp.pharm.mssm.edu/geneshot/

Genes (46):
ABCC11, AIM2, ASL, BAD, CAPS, CAPS2, CARD14, CASP1, CD14, CD2, CD28, COIL, CRP, CSK, FES, FGFR2, IL16, IL17C, IL18, IL1RN, JAK2, LARS1, LPIN2, MEFV, MESD,
MSC, MTHFR, MVK, NLRC4, NLRP1, NLRP12, NLRP3, NOD2, PSMB8, PSTPIP1, PSTPIP2, PTH, PTPN22, S100A8, S100A9, SRC, SRI, STAR, TLNRD1, TNF, TNFRSF1A
